GeneRIF Biological Term Annotations
Organism: Homo sapiens
Source: Harmonizome
Statements describing functions of genes distilled from biomedical publications

## npsr1
Genes: NPSR1, RORA, TNC

## addison
Genes: HLA-B, PTPN22

## tropomodulin
Genes: LMOD1, STOML2, TMOD3, TPM1, TPM3

## nacetylglucosaminylation
Genes: MAPT, OGA

## mrgprx1
MAS-related GPR, member X1.  (NCBI Entrez Gene Database, 259249)
Genes: MRGPRX1, TRPV1

## wip
Genes: DNM2, FNBP1, WAS, WIPF1

## ruvbl1
RuvB-like AAA ATPase 1.  (NCBI Entrez Gene Database, 8607)
Genes: EHF, RUVBL1, RUVBL2

## colo201
Genes: LGALS1, SELE

## yd10b
cell line derived from upper_aerodigestive_tract (Cancer Cell Line Encyclopedia)
Genes: TLR2, TLR5

## atoh8
atonal homolog 8 (Drosophila).  (NCBI Entrez Gene Database, 84913)
Genes: ATOH8, HAMP

## sitosterolemia
Genes: ABCG5, ABCG8

## kif24
kinesin family member 24. Kinesins, such as KIF24, are microtubule-dependent ATPases that function as molecular motors. They play important roles in intracellular vesicle transport and cell division (summary by Venturelli et al., 2010 [PubMed 20670673]).[supplied by OMIM, Feb 2011] (NCBI Entrez Gene Database, 347240)
Genes: CCP110, KIF24

## snai3
snail family zinc finger 3. SNAI3 is a member of the SNAIL gene family, named for the Drosophila snail gene, which plays roles in mesodermal formation during embryogenesis (Katoh and Katoh, 2003 [PubMed 12579345]).[supplied by OMIM, Apr 2009] (NCBI Entrez Gene Database, 333929)
Genes: SNAI1, SNAI2, SNAI3

## tranilast
Genes: AHR, CCN2, TRPV2, TRPV4

## anacardic
Genes: ATF4, ESR1

## huh6
Genes: MAP3K5, MAPK8, TP53

## nipradilol
Genes: FOXO3, PRDX2

## gfpt1
glutamine--fructose-6-phosphate transaminase 1. This gene encodes the first and rate-limiting enzyme of the hexosamine pathway and controls the flux of glucose into the hexosamine pathway. The product of this gene catalyzes the formation of glucosamine 6-phosphate. [provided by RefSeq, Sep 2008] (NCBI Entrez Gene Database, 2673)
Genes: DPAGT1, GFPT1

## rpmi7951
Human skin malignant melanoma cells that can be ordered from ATCC. This is a hyperdiploid human cell line with the modal chromosome number of 49, occurring in 24% of cells. Polyploid cells occurred at 22%, which is high. Cells are adherent, and were first harvested in 1971 from a metastatic site in a lymph node. (Experimental Factor Ontology, EFO_0005712)
Genes: PBK, PRDX1

## alveolus
A tiny, thin-walled, capillary-rich sac in the lungs where the exchange of oxygen and carbon dioxide takes place. (BRENDA Tissue and Enzyme Source Ontology, BTO_0000060)
Genes: GJB1, GJB2, TGFA, TGFB1

## cdc42bpg
CDC42 binding protein kinase gamma (DMPK-like).  (NCBI Entrez Gene Database, 55561)
Genes: CDC42BPG, SP1

## adams
Genes: ADAM15, ADAM22, COL17A1, SH3D19

## tnni3k
TNNI3 interacting kinase. This gene encodes a protein that belongs to the MAP kinase kinase kinase (MAPKKK) family of protein kinases. The protein contains ankyrin repeat, protein kinase and serine-rich domains and is thought to play a role in cardiac physiology. [provided by RefSeq, Sep 2012] (NCBI Entrez Gene Database, 51086)
Genes: PRDX3, TNNI3, TNNI3K

## plgfsvegfr1
Genes: ENG, FLT1, PGF

## intermicrovillar
Genes: CDHR2, CDHR5

## ovcar8
Genes: HDAC6, MECOM

## oprd1
opioid receptor, delta 1.  (NCBI Entrez Gene Database, 4985)
Genes: AGT, MC4R, OPRD1, OPRK1, PDYN

## xct790
Genes: ESR1, ESRRA

## oltipraz
A 1,2-dithiole that is 3H-1,2-dithiole-3-thione substituted at positions 4 and 5 by methyl and pyrazin-2-yl groups respectively. (Chemical Entities of Biological Interest Ontology, CHEBI_77319)
Genes: CYP2B6, MAP3K3, NFKB1, NR1I2

## tshz3
teashirt zinc finger homeobox 3.  (NCBI Entrez Gene Database, 57616)
Genes: MYOCD, SOX9, TSHZ2, TSHZ3

